Organism: Homo sapiens
Source: Human Phenotype Ontology gene annotations

Genes with this phenotype in their diseases (2):
- EDA (ectodysplasin A): tooth agenesis, selective, X-linked, 1 (OMIM:313500, 9/10)
- TCF12 (transcription factor 12): hypogonadotropic hypogonadism 26 with or without anosmia (OMIM:619718, 1/13)

Further genes annotated to more specific terms (12):
- GREM2 (gremlin 2, DAN family BMP antagonist)
- SUMO1 (small ubiquitin like modifier 1)
- WNT10B (Wnt family member 10B)
- MSX1 (msh homeobox 1)
- TGFA (transforming growth factor alpha)
- KCTD1 (potassium channel tetramerization domain containing 1)
- WNT10A (Wnt family member 10A)
- PAX9 (paired box 9)
- IRF6 (interferon regulatory factor 6)
- LRP6 (LDL receptor related protein 6)
- FGFR1 (fibroblast growth factor receptor 1)
- EDARADD (EDAR associated via death domain)

Phenotype: Agenesis of molar
Agenesis of molar tooth.
Identifier: HP:0011054
Synonyms: Absent molars; Failure of development of molar
Parent terms: is a Selective tooth agenesis; is a Abnormal molar morphology
Child terms with annotated genes: Agenesis of permanent molar (13)
